Intrinsic apoptosis drivers, FerrDb: gene and evidence
Organism: Homo sapiens

RIPK3: GOBP: positive regulation of intrinsic apoptotic signaling pathway [RIPK3 promotes Intrinsic-apoptosis; go]
NKX3-1: GOBP: positive regulation of intrinsic apoptotic signaling pathway [NKX3-1 promotes Intrinsic-apoptosis; go]
LCK: GOBP: positive regulation of intrinsic apoptotic signaling pathway [LCK promotes Intrinsic-apoptosis; go]
NOX1: GOBP: positive regulation of intrinsic apoptotic signaling pathway [NOX1 promotes Intrinsic-apoptosis; go]
NACC2: GOBP: positive regulation of intrinsic apoptotic signaling pathway [NACC2 promotes Intrinsic-apoptosis; go]
PRKRA: GOBP: positive regulation of intrinsic apoptotic signaling pathway [PRKRA promotes Intrinsic-apoptosis; go]
FIS1: GOBP: positive regulation of intrinsic apoptotic signaling pathway [FIS1 promotes Intrinsic-apoptosis; go]
RAD9A: GOBP: positive regulation of intrinsic apoptotic signaling pathway [RAD9A promotes Intrinsic-apoptosis; go]
BCAP31: GOBP: positive regulation of intrinsic apoptotic signaling pathway [BCAP31 promotes Intrinsic-apoptosis; go]
TP53: GOBP: positive regulation of intrinsic apoptotic signaling pathway [TP53 promotes Intrinsic-apoptosis; go]
SERINC3: GOBP: positive regulation of intrinsic apoptotic signaling pathway [SERINC3 promotes Intrinsic-apoptosis; go]
BCLAF1: GOBP: positive regulation of intrinsic apoptotic signaling pathway [BCLAF1 promotes Intrinsic-apoptosis; go]
PMAIP1: GOBP: positive regulation of intrinsic apoptotic signaling pathway [PMAIP1 promotes Intrinsic-apoptosis; go]
RPL26: GOBP: positive regulation of intrinsic apoptotic signaling pathway [RPL26 promotes Intrinsic-apoptosis; go]
TP73: GOBP: positive regulation of intrinsic apoptotic signaling pathway [TP73 promotes Intrinsic-apoptosis; go]
MCL1: GOBP: positive regulation of intrinsic apoptotic signaling pathway [MCL1 promotes Intrinsic-apoptosis; go]
BAX: GOBP: positive regulation of intrinsic apoptotic signaling pathway [BAX promotes Intrinsic-apoptosis; go]
URS00003D1AE3_9606: GOBP: positive regulation of intrinsic apoptotic signaling pathway [URS00003D1AE3_9606 promotes Intrinsic-apoptosis; go]
BID: GOBP: positive regulation of intrinsic apoptotic signaling pathway [BID promotes Intrinsic-apoptosis; go]
NUPR1: GOBP: positive regulation of intrinsic apoptotic signaling pathway [NUPR1 promotes Intrinsic-apoptosis; go]
MSX1: GOBP: positive regulation of intrinsic apoptotic signaling pathway [MSX1 promotes Intrinsic-apoptosis; go]
MYC: GOBP: positive regulation of intrinsic apoptotic signaling pathway [MYC promotes Intrinsic-apoptosis; go]
IL20RA: GOBP: positive regulation of intrinsic apoptotic signaling pathway [IL20RA promotes Intrinsic-apoptosis; go]
IL19: GOBP: positive regulation of intrinsic apoptotic signaling pathway [IL19 promotes Intrinsic-apoptosis; go]
VNN1: GOBP: positive regulation of intrinsic apoptotic signaling pathway [VNN1 promotes Intrinsic-apoptosis; go]
